Set: SARS perturbation; 299 Down Genes from GEN3VA; Human airway epithelium (HAE) cells; Accession: GSE47961 Platform: GPL6480; Entry 1
Species: Homo sapiens
Database: Enrichr library COVID-19 Related Gene Sets 2021
Study: GSE47961
Set type: gene sets from coronavirus studies: infection signatures, host interactors and screen hits
Resource: https://maayanlab.cloud/covid19/

Genes (245):
PLAT, EHD4, PCDHB1, KHDRBS2, EGR3, XDH, DDX21, BCAR3, TNFRSF12A, ARG2, OR11H12, SLC17A3, TRIM16L, PTGS2, VCX3A, BMP2, BACH1, RASD1, FHL2, SLC7A11, AREG, PABPC1L2B, SEC14L2, HS3ST2, LONRF1,
PHLDA2, CALB1, GREM2, LPIN1, OLFM4, TMEM88, TRIB1, PPARG, PHACTR3, INSL4, HUS1B, ZNF365, FJX1, MAP2K3, SLC7A1, HPDL, FSHR, PPFIA4, ASNS, ERBB4, CD83, DUSP5, IL13, PRR22, SESN2,
PPTC7, SLCO2A1, XYLT1, KRT80, GRAMD1B, KIAA1217, PTGER4, CHKA, IL1RAP, WDR72, SLC7A5, CCT6B, PAG1, FGFBP1, MAP3K8, SERPINB8, IL34, PSAT1, FRY, ONECUT1, STK17A, TESC, SEMA7A, SLC25A25, STC1,
HMOX1, EDN2, LCP1, CYP26A1, F3, RNF148, SH2D1B, WFDC8, IL17D, MALL, MAFF, HBEGF, STC2, CHST2, TMEM213, HERC3, CNGA3, BACH2, CACNA2D3, CORO1C, EGR4, RTP5, LMCD1, PROKR1, CDH12,
PDLIM2, PIGA, RGS2, BIRC3, PDK1, CDC42EP2, DOK7, LIMS3, KDR, IL36G, NT5DC3, DKK1, SMOC2, EPHX4, LMOD1, KIAA0040, NNMT, KIF23, ADAMTS1, TM2D2, CAV2, SLC43A3, KLF4, PNCK, RGCC,
SERPIND1, SLC9C2, SMIM10, ATP2B1, PCSK5, NEK6, EMP1, IL13RA2, GJA3, PIGW, SERPINB9, EID3, GPR6, PDLIM3, CD19, OSGIN1, OPALIN, CLCF1, NRL, TTC32, CSRNP1, ZC3H12A, NRIP1, FAM107A, ETS1,
ZBED2, MTHFD2, HAS2, UPP1, DKK4, SPRYD4, BCL2A1, ARL4C, SMOX, RND1, SLC3A2, ANGPTL4, PARD6B, DAPK2, TFPI2, JARID2, RALGDS, CBS, MYADM, CHI3L1, SLCO4A1, KLHDC8A, SLC4A9, GJB6, DGKE,
MBLAC2, ITLN1, FOSL1, IRS2, CTSV, OVOL1, DENND3, NRP2, NEDD9, FGFBP3, PMAIP1, LMO7, EREG, PLAUR, TPO, SOX9, IL1R2, EZR, PTHLH, OR10H3, ERRFI1, TRIB3, ENTPD1, LENEP, APOBEC3A,
CXCL8, FERMT2, KRT6B, SRSF12, ZC3H12C, CHAC1, FEM1C, DIRAS3, COL13A1, RBM12, GRPEL2, VNN1, SLC25A32, HSD11B2, CPEB2, EVI2A, AKAP12, SOWAHC, DDIT3, PER1, CENPV, EGLN3, SH3TC1, LEMD1, PLEKHO1,
RELB, SMAD3, SYT12, S1PR1, PHLDA1, PRKAG2, LANCL2, PPRC1, CLK1, RBM3, SLC20A1, PRSS38, PTPRE, SPARCL1, HRH1, ACHE, CTAG1A, ZNF469, HPSE, CIT
